Set: RPN5
Species: Saccharomyces cerevisiae
Database: YeastEnrichr library PPI Hubs BioGRID 2018
Set type: interaction partners of the named gene

Genes (105):
ATG12, BLM10, BPH1, BUD32, CCR4, CDC48, CSI1, CSN9, CUE5, CUZ1, DBF2, DHH1, DOA4, ECM29, EMP24, ERV46, ESC1, ESC2, ESP1, EST1, FUN30, GIS2, HSM3, HSP104, HTL1,
HUL5, INO80, IQG1, JNM1, JSN1, KGD1, KRE6, LSM4, MDH2, MLP2, NAB2, NAS2, NAS6, NAT1, NMD3, NPT1, PAC1, PAC2, PCI8, PRE1, PRE10, PRE2, PRE3, PRE4, PRE5,
PRE6, PRE7, PRE8, PRE9, PST1, PUF3, PUP1, PUP2, PUP3, RPN1, RPN10, RPN11, RPN12, RPN13, RPN14, RPN2, RPN3, RPN4, RPN5, RPN6, RPN7, RPN8, RPN9, RPS18A, RPT1,
RPT2, RPT3, RPT4, RPT5, RPT6, RRI1, RRI2, SBP1, SCL1, SCP160, SEC18, SEM1, SKS1, SLX5, SNF11, SPC19, SQT1, SSB2, SWA2, TFC3, TIP41, TOD6, TRS85, UBC, UBP3,
UBP6, UMP1, VPS13, YJR084W, YPR003C
